Organism: Homo sapiens
Source: Enrichr library Rare Diseases AutoRIF Gene Lists
Set type: genes associated with a disease
Resource: https://amp.pharm.mssm.edu/geneshot/

Genes (13):
- ALK (ALK receptor tyrosine kinase)
- CHAT (choline O-acetyltransferase)
- CHD7 (chromodomain helicase DNA binding protein 7)
- DDX1 (DEAD-box helicase 1)
- INS (insulin)
- MOS (MOS proto-oncogene, serine/threonine kinase)
- MYC (MYC proto-oncogene, bHLH transcription factor)
- MYCN (MYCN proto-oncogene, bHLH transcription factor)
- NBAS (NBAS subunit of NRZ tethering complex)
- PREB (prolactin regulatory element binding)
- PTER (phosphotriesterase related)
- SHH (sonic hedgehog signaling molecule)
- SOX11 (SRY-box transcription factor 11)

Gene set: Chromosome 2 trisomy 2p
